RBFA
Homo sapiens, Harmonizome dataset Pathway Commons Protein-Protein Interactions

ribosome binding factor A (putative).  (NCBI Entrez Gene Database, 79863)

Link: http://www.ncbi.nlm.nih.gov/gene/79863
Set type: interacting protein
Association: protein-protein associations from low-throughput or high-throughput protein-protein interaction data
Measurement: association by data aggregation

Genes (598):
AARS2, AASS, ABCA1, ABCA9, ABCB1, ABCB7, ABRA, ACACA, ACACB, ACAD9, ACADVL, ACIN1, ACOT9, ACTC1, ADAMTS20, ADNP, AFG3L2, AGK, AGPAT1, AHNAK, AHNAK2, AIFM1, AIFM2, AJAP1, ALDH18A1,
ALDH1B1, ALDH1L2, ALDH2, ALPK3, ANLN, AP2M1, AP3B1, AP3D1, AP3M1, AP3S1, AP4B1, ARFGAP1, ARG1, ARID4B, ARID5B, ATAD3A, ATAD3B, ATM, ATP5F1A, ATP5F1B, ATP5F1C, ATP5MG, ATP5PB, ATP5PD, ATP5PO,
ATP6V1D, BAHCC1, BICRA, BPTF, BRD10, BRSK2, BRWD1, BUB1, C1orf35, C1QBP, C4A, CACNA1G, CADM1, CALCOCO2, CALD1, CAVIN3, CBFB, CCM2L, CDC26, CDC42EP1, CDK5RAP2, CDV3, CENPV, CEP170, CEP55,
CFAP91, CFL1, CHAF1B, CHCHD1, CKAP4, CLEC11A, CLNS1A, CLPX, CLSTN1, CNOT11, CNOT4, CNTN5, COQ8A, COX4I1, CPSF2, CPT2, CROCC, CSF1, CSMD2, CSNK2A1, CSNK2A2, CSNK2B, CTBP1, CTR9, CUL3,
CWC22, CWC27, CYBA, CYP2U1, DACT1, DAP3, DBT, DCAF1, DDB1, DDX24, DDX28, DDX47, DDX51, DENND3, DENND6B, DHX15, DHX30, DHX58, DIP2B, DIRAS2, DKC1, DLD, DNAH8, DNAJA3, DNAJB12,
DPM1, DPY30, DUSP15, DYNC1LI1, DYNLL1, DYNLRB1, ECH1, ECI1, EHHADH, EIF2B2, EIF2B4, EIF4B, ELFN1, ENY2, EP400, EPB41L1, EPB41L2, EPB41L3, EPC1, ERAL1, ERBIN, ERC1, ERLIN2, ERP44, ETFA,
ETV3, ETV6, EXOSC1, FAF2, FAM117B, FANCM, FARS2, FASTKD1, FASTKD2, FERMT3, FLAD1, FLNA, FN1, FOSL2, FOXC2, FRMD6, FRMPD4, FZD10, FZR1, GABRR1, GADD45GIP1, GBF1, GEMIN5, GFPT1, GID8,
GLDC, GLUD1, GPATCH8, GPR158, GRPEL1, GRSF1, GSK3B, GTF3C1, GTF3C4, GTPBP10, H1-1, H2AC4, H2AZ1, H2BC14, H3-3A, HADHA, HADHB, HARS2, HCFC2, HDHD5, HIRA, HK1, HNRNPC, HNRNPDL, HOXA10,
HOXB5, HSD17B10, HSD17B4, HSPA12A, HSPA1B, HSPA9, HSPB1, HSPD1, IGF2BP2, IL16, IL1B, IMMT, INSM1, IQGAP1, ISCA1, ITGAL, JUN, KALRN, KANK1, KANK2, KARS1, KBTBD6, KBTBD7, KCNG3, KIAA0319,
KIF12, KIF20B, KLF10, KMT2A, LBX2, LCN12, LETM1, LGALS1, LGALS7B, LIMS1, LLGL1, LONP1, LOX, LRP1B, LRPPRC, LUZP1, LYAR, MAGEB10, MAGI1, MALSU1, MAP1A, MAP3K1, MAP3K5, MAP3K7, MAP7D1,
MAST4, MATN4, MAX, MCAT, MCCC2, MCF2L2, MCM4, MCTP2, MCU, ME2, MED12L, METTL17, MFHAS1, MIB1, MIDEAS, MLLT3, MMAB, MMUT, MOV10, MRGBP, MRM1, MRM3, MRPL1, MRPL10, MRPL11,
MRPL12, MRPL13, MRPL14, MRPL15, MRPL16, MRPL17, MRPL18, MRPL19, MRPL2, MRPL20, MRPL21, MRPL22, MRPL24, MRPL27, MRPL28, MRPL3, MRPL32, MRPL37, MRPL39, MRPL4, MRPL40, MRPL41, MRPL43, MRPL44, MRPL45,
MRPL46, MRPL47, MRPL48, MRPL49, MRPL50, MRPL51, MRPL54, MRPL55, MRPL58, MRPL9, MRPS10, MRPS11, MRPS14, MRPS15, MRPS16, MRPS17, MRPS18A, MRPS18B, MRPS2, MRPS21, MRPS22, MRPS23, MRPS24, MRPS25, MRPS26,
MRPS27, MRPS28, MRPS30, MRPS31, MRPS34, MRPS35, MRPS5, MRPS6, MRPS7, MRPS9, MRRF, MRTFA, MTG1, MTIF2, MTM1, MTPAP, MTRES1, MTRF1, MUC3A, MUC5AC, MYC, MYO18A, MYO1D, NAF1, NAIP,
NAV3, NCOR1, NCOR2, NDUFA13, NDUFA9, NDUFAF3, NDUFS1, NDUFS2, NDUFS3, NDUFS8, NDUFV1, NFIL3, NGRN, NIPSNAP1, NME4, NOA1, NOMO2, NPC1L1, NPR1, NPTX2, NRDC, NRF1, NSMAF, NSUN4, NUMA1,
NUP155, NUP98, OAT, OBSCN, OBSL1, OPHN1, OTUD4, OXA1L, PADI2, PALD1, PARS2, PCBP2, PCCB, PDHA2, PDK3, PDLIM4, PDS5B, PFDN2, PGAM5, PGD, PHB1, PHB2, PHF20, PHF6, PI4KB,
PIP4K2A, PIP4K2B, PIP4K2C, PITX2, PKM, PLA2G12A, PLA2G4A, PLEKHH1, PLOD2, PML, PMPCA, PMPCB, PNN, PNPT1, POLDIP2, POLG, POLR3A, POLRMT, POP4, PPA2, PPIP5K2, PPP2R3B, PRDX4, PRDX5, PREX2,
PRG4, PRKAR1B, PRMT5, PRORP, PRP4K, PRR11, PRRC2A, PSMA3, PSMC1, PSMD2, PTBP1, PTCD1, PTCD3, PUS1, PUSL1, PYCR2, QPCTL, RAB11FIP5, RAD50, RAG1, RALGAPA1, RANBP9, RARS2, RBFOX2, RBM10,
RBM26, RBM39, RCC1L, RFX7, RIMS2, RNPS1, RPL26L1, RPP30, RPRD2, RPS15, RPS16, RPS2, RPS21, RPS27L, RPUSD3, RPUSD4, RRM1, RRP1B, RUNX1, RUNX2, SACS, SAMD9L, SAP18, SARS2, SBNO2,
SCML1, SCOC, SDF4, SDHA, SEC11C, SERPINH1, SETD1A, SETX, SFXN1, SGO2, SH3RF1, SHANK2, SHE, SHMT2, SIPA1L3, SLC25A1, SLC25A10, SLC25A11, SLC25A12, SLC25A13, SLC25A18, SLC25A3, SLC25A4, SLC25A5, SLC25A6,
SLIRP, SMARCA5, SMC6, SMTN, SMYD4, SNRPB, SNRPD2, SNRPF, SNX19, SPATA31H1, SQOR, SRRM1, SRRM2, SSBP1, ST6GALNAC6, STOML2, SUCLA2, SUCLG1, SUCLG2, SUPV3L1, SYNE1, TAF2, TARS2, TBL2, TDG,
TEFM, TENM2, TEX2, TFAM, TFB1M, THNSL1, TIMM21, TJP1, TJP2, TMEM131L, TMEM160, TMLHE, TMPRSS11A, TNFRSF18, TNPO1, TNR, TNS2, TOP1, TPH1, TPP1, TRABD2A, TRAK1, TRAP1, TRMT10C, TRPM1,
TRRAP, TRUB2, TUBA4A, TUBB3, TUBB6, TUFM, TWNK, TXN, UBA1, UBA52, UBTF, UQCRC1, UQCRC2, UQCRFS1, USP10, USP36, USP48, VANGL1, VARS2, VDAC1, VDAC3, WDFY3, WDR26, WDR77, WIPF1,
XKRX, XYLT1, YAF2, YARS2, YME1L1, YWHAB, YWHAE, YWHAG, YWHAH, YWHAQ, ZBTB18, ZBTB40, ZC3H18, ZC3H7B, ZFHX3, ZNF106, ZNF354B, ZNF541, ZNF586, ZNF703, ZNF740, ZRANB2, ZZEF1
